Gene list: chondroitin sulfate metabolic process (GO:0030204)
Species: Caenorhabditis elegans
Database: WormEnrichr library GO Biological Process GeneRIF Predicted zscore
Set type: genes predicted for the term from their co-expression with genes already linked to it

Genes (200):
puf-11, K11H3.8, egg-1, ogr-2, F43D2.2, rev-3, usp-4, F54E12.2, C50E3.5, nefr-1, C01F1.6, Y75B12B.1, egg-3, cyp-31A3, ima-1, F33E11.2, rde-3, neg-1, sqv-4, osta-3, cpb-3, cept-2, K11H3.4, pgap-1, mrp-7,
mip-2, oma-2, acly-2, abi-1, car-1, glp-1, usip-1, perm-1, zif-1, samp-1, npp-9, cyld-1, hrde-1, acs-13, vha-7, snpc-1.2, cpar-1, mei-2, dro-1, dab-1, C16C10.1, F56C9.6, hmg-12, F31F6.3, gla-3,
gfat-2, memi-2, D1044.6, gld-1, pod-1, wdr-5.3, Y57A10A.31, glh-2, mex-1, nprl-3, C27C7.1, slfl-5, hop-1, ntl-2.2, cyp-31A2, wago-4, inpp-4B, Y48G1BL.5, Y59A8B.21, Y49G5B.1, puf-5, ptc-1, T23B12.6, C50E3.11, rme-2,
chl-1, zipt-7.1, rga-3, F31F6.2, rpn-1, Y56A3A.16, vacl-14, scav-2, inx-22, cyn-7, Y54F10AM.11, orc-1, kca-1, C27D9.1, cgh-1, parp-1, cye-1, W06B4.1, apx-1, W05F2.3, W08F4.3, oops-1, mip-1, elli-1, deps-1,
dagl-2, F31F6.1, chs-1, egg-6, T22D1.5, puf-10, mre-11, egg-2, lin-41, H04D03.2, cey-2, gyg-2, acs-19, wee-1.3, ima-2, par-3, ife-3, tdc-1, T24D1.3, C14B1.7, zwl-1, rskn-1, gln-5, meg-1, cpn-1,
T07C4.3, rad-54.L, marc-3, R04D3.3, egg-4, gldi-5, vit-5, dgtr-1, ced-3, msh-6, memi-3, T01C3.3, cbd-1, R07B7.2, tcc-1, ubxn-6, cpg-3, gldi-2, memi-1, K12D12.5, Y65A5A.2, daz-1, puf-3, F55A11.7, puf-8,
trcs-1, ZK616.5, ufd-3, puf-6, hxk-1, daf-18, cdc-48.1, puf-7, cey-3, C06A1.4, gfat-1, F54D11.3, plk-3, T09F3.2, F19B10.5, rml-1, R119.1, pipp-4P, zyg-11, ptr-2, gpd-1, pup-2, mrp-4, rnp-8, nemp-1,
hpo-40, egg-5, sqv-2, dpf-5, ctns-1, nos-1, sqv-5, ppm-1.A, ZK637.6, mex-5, K04C1.5, xnd-1, gld-3, pygl-1, bath-40, uba-1, ent-5, T19B4.5, sqv-1, cyp-31A5, maph-1.2, lotr-1, W05F2.6, lst-4, wago-1
